GO term: 2-alkenal reductase (NADPH) activity
Species: Mus musculus
Database: Gene Ontology annotations
Description: Catalysis of the reaction: n-alkanal + NADP+ = alk-2-enal + NADPH + H+.
Identifier: GO:0035798
Synonyms: NADPH:2-alkenal alpha,beta-hydrogenase activity
Parent terms: is a 2-alkenal reductase [NAD(P)H] activity
Aspect: molecular function
Evidence codes: IBA biological aspect of ancestor; IEA electronic annotation; ISO sequence orthology; ISS sequence or structural similarity

Genes annotated directly (1):
- Ptgr1 (prostaglandin reductase 1): enables, ISS; IBA; ISO; IEA
